B cell receptor signaling pathway (GO:0050853)
Rattus norvegicus, miEAA, GO Annotations indirect mature

microRNAs (9):
- rno-miR-290
- rno-miR-542-3p
- rno-miR-15b-5p
- rno-miR-19b-3p
- rno-miR-1-3p
- rno-miR-16-5p
- rno-miR-146a-5p
- rno-miR-9a-5p
- rno-miR-34a-5p
